# WAY-616451

Organism: Homo sapiens
Source: Probes & Drugs

Targets (7):
- PKM (pyruvate kinase M1/2): biochemical pActivity 5.0
- ALDH1A1 (aldehyde dehydrogenase 1 family member A1): biochemical pActivity 5.0
- L3MBTL1 (L3MBTL histone methyl-lysine binding protein 1): biochemical pActivity 5.25
- LMNA (lamin A/C): biochemical pActivity 4.75
- AMPC: biochemical pActivity 4.05
- RORC (RAR related orphan receptor C): biochemical pActivity 5.35
- MAPT (microtubule associated protein tau): biochemical pActivity 5.03
